Organism: Homo sapiens
Source: Enrichr library Rummagene signatures
Set type: gene sets mined from supplementary tables of open-access papers
Resource: https://rummagene.com/

Labelled down (148):
- MATN3 (matrilin 3)
- PYCARD (PYD and CARD domain containing)
- PTPRH (protein tyrosine phosphatase receptor type H)
- ABTB3 (ankyrin repeat and BTB domain containing 3)
- JPH2 (junctophilin 2)
- CTSF (cathepsin F)
- KCNJ18 (potassium inwardly rectifying channel subfamily J member 18)
- KRT17 (keratin 17)
- ADAM23 (ADAM metallopeptidase domain 23)
- BST1 (bone marrow stromal cell antigen 1)
- UBA7 (ubiquitin like modifier activating enzyme 7)
- PLCD1 (phospholipase C delta 1)
- BDKRB1 (bradykinin receptor B1)
- NFATC2 (nuclear factor of activated T cells 2)
- NFATC4 (nuclear factor of activated T cells 4)
- PDGFRB (platelet derived growth factor receptor beta)
- GALNT6 (polypeptide N-acetylgalactosaminyltransferase 6)
- SHANK2 (SH3 and multiple ankyrin repeat domains 2)
- FERMT1 (FERM domain containing kindlin 1)
- SLC45A3 (solute carrier family 45 member 3)
- DENND1B (DENN domain containing 1B)
- ADAMTSL4 (ADAMTS like 4)
- PARD3B (par-3 family cell polarity regulator beta)
- P2RX7 (purinergic receptor P2X 7)
- CXCL2 (C-X-C motif chemokine ligand 2)
- TNFAIP6 (TNF alpha induced protein 6)
- C1R (complement C1r)
- PTGIR (prostaglandin I2 receptor)
- MEDAG (mesenteric estrogen dependent adipogenesis)
- RNF207 (ring finger protein 207)
- ALDH2 (aldehyde dehydrogenase 2 family member)
- NRP2 (neuropilin 2)
- ROBO1 (roundabout guidance receptor 1)
- YPEL3 (yippee like 3)
- A4GALT (alpha 1,4-galactosyltransferase (P1PK blood group))
- TRIML2 (tripartite motif family like 2)
- ANKRD13D (ankyrin repeat domain 13D)
- PAQR7 (progestin and adipoQ receptor family member 7)
- TRPV3 (transient receptor potential cation channel subfamily V member 3)
- TRAF5 (TNF receptor associated factor 5)
- IL11 (interleukin 11)
- COL6A2 (collagen type VI alpha 2 chain)
- PDE4B (phosphodiesterase 4B)
- RRAD (RRAD, Ras related glycolysis inhibitor and calcium channel regulator)
- GSTM2 (glutathione S-transferase mu 2)
- SH3BP1 (SH3 domain binding protein 1)
- ANKDD1A (ankyrin repeat and death domain containing 1A)
- FAM89B (family with sequence similarity 89 member B)
- LRRC3 (leucine rich repeat containing 3)
- ACADS (acyl-CoA dehydrogenase short chain)
- TUBB2B (tubulin beta 2B class IIb)
- BCL2A1 (BCL2 related protein A1)
- BMPER (BMP binding endothelial regulator)
- LAMA4 (laminin subunit alpha 4)
- TPST1 (tyrosylprotein sulfotransferase 1)
- PTPN13 (protein tyrosine phosphatase non-receptor type 13)
- NME3 (NME/NM23 nucleoside diphosphate kinase 3)
- OSMR (oncostatin M receptor)
- DIO2 (iodothyronine deiodinase 2)
- FAHD2B (fumarylacetoacetate hydrolase domain containing 2B)
- CARD6 (caspase recruitment domain family member 6)
- MSTN (myostatin)
- HTRA3 (HtrA serine peptidase 3)
- S1PR3 (sphingosine-1-phosphate receptor 3)
- TINAGL1 (tubulointerstitial nephritis antigen like 1)
- TRPC4 (transient receptor potential cation channel subfamily C member 4)
- AGPAT3 (1-acylglycerol-3-phosphate O-acyltransferase 3)
- RND2 (Rho family GTPase 2)
- ELF3 (E74 like ETS transcription factor 3)
- SAA2 (serum amyloid A2)
- CABYR (calcium binding tyrosine phosphorylation regulated)
- PTPRN (protein tyrosine phosphatase receptor type N)
- TNFSF15 (TNF superfamily member 15)
- ARAP3 (ArfGAP with RhoGAP domain, ankyrin repeat and PH domain 3)
- CREB3L1 (cAMP responsive element binding protein 3 like 1)
- FAM167A (family with sequence similarity 167 member A)
- NMB (neuromedin B)
- WT1 (WT1 transcription factor)
- MEOX1 (mesenchyme homeobox 1)
- EHBP1L1 (EH domain binding protein 1 like 1)
- CHRNA9 (cholinergic receptor nicotinic alpha 9 subunit)
- ITGA4 (integrin subunit alpha 4)
- PKP3 (plakophilin 3)
- TMEM200A (transmembrane protein 200A)
- SEPTIN5 (septin 5)
- PODXL2 (podocalyxin like 2)
- ANGPTL4 (angiopoietin like 4)
- ABCB1 (ATP binding cassette subfamily B member 1)
- SYTL3 (synaptotagmin like 3)
- RELB (RELB proto-oncogene, NF-kB subunit)
- GPX3 (glutathione peroxidase 3)
- SAA1 (serum amyloid A1)
- AEBP1 (AE binding protein 1)
- MDK (midkine)
- TTYH2 (tweety family member 2)
- HNF1B (HNF1 homeobox B)
- DPP4 (dipeptidyl peptidase 4)
- IL1R1 (interleukin 1 receptor type 1)
- SSH3 (slingshot protein phosphatase 3)
- PLA2R1 (phospholipase A2 receptor 1)
- XKR8 (XK related 8)
- KCNJ12 (potassium inwardly rectifying channel subfamily J member 12)
- ADAMTS2 (ADAM metallopeptidase with thrombospondin type 1 motif 2)
- FAS (Fas cell surface death receptor)
- MAP4K2 (mitogen-activated protein kinase kinase kinase kinase 2)
- NEURL1B (neuralized E3 ubiquitin protein ligase 1B)
- ARHGEF4 (Rho guanine nucleotide exchange factor 4)
- TGM2 (transglutaminase 2)
- TNC (tenascin C)
- TENM3 (teneurin transmembrane protein 3)
- PANX2 (pannexin 2)
- STRA6 (signaling receptor and transporter of retinol STRA6)
- MFAP2 (microfibril associated protein 2)
- NINL (ninein like)
- ZNF513 (zinc finger protein 513)
- HEYL (hes related family bHLH transcription factor with YRPW motif like)
- CPXM1 (carboxypeptidase X, M14 family member 1)
- KITLG (KIT ligand)
- STC1 (stanniocalcin 1)
- TLR3 (toll like receptor 3)
- PLEKHO1 (pleckstrin homology domain containing O1)
- MMP14 (matrix metallopeptidase 14)
- FBLIM1 (filamin binding LIM protein 1)
- SMOX (spermine oxidase)
- HCLS1 (hematopoietic cell-specific Lyn substrate 1)
- LOXL4 (lysyl oxidase like 4)
- CSF3 (colony stimulating factor 3)
- AOX1 (aldehyde oxidase 1)
- ZNF365 (zinc finger protein 365)
- TNFRSF1B (TNF receptor superfamily member 1B)
- ENG (endoglin)
- TAGLN (transgelin)
- PTGES (prostaglandin E synthase)
- SPINT1 (serine peptidase inhibitor, Kunitz type 1)
- VEGFC (vascular endothelial growth factor C)
- OBSCN (obscurin, cytoskeletal calmodulin and titin-interacting RhoGEF)
- LAMA5 (laminin subunit alpha 5)
- ARHGDIB (Rho GDP dissociation inhibitor beta)
- TMEM154 (transmembrane protein 154)
- FAHD2A (fumarylacetoacetate hydrolase domain containing 2A)
- ASS1 (argininosuccinate synthase 1)
- TNFRSF9 (TNF receptor superfamily member 9)
- LCTL (lactase like)
- CXCL1 (C-X-C motif chemokine ligand 1)
- WNT5A (Wnt family member 5A)
- ADPRH (ADP-ribosylarginine hydrolase)
- CXCL3 (C-X-C motif chemokine ligand 3)
- CCL20 (C-C motif chemokine ligand 20)

Gene set: PMC6590918-NIHMS965515-supplement-8.xlsx-Sheet1-Supple Tab 2 Down-regulated Genes With Promoter Hypermethylation By IDH1 R132H WT
Study: PMC6590918
